MP:0005409 darkened coat color
Mus musculus, Enrichr library MGI Mammalian Phenotype 2017

Set type: genes associated with a phenotype

Genes (16):
- a (nonagouti)
- Atrn (attractin)
- Cbl (Cbl proto-oncogene)
- Cux1 (cut-like homeobox 1)
- Drd2 (dopamine receptor D2)
- Edar (ectodysplasin-A receptor)
- Gna11 (guanine nucleotide binding protein, alpha 11)
- Mc1r (melanocortin 1 receptor)
- Mgrn1 (mahogunin, ring finger 1)
- Mitf (melanogenesis associated transcription factor)
- Oca2 (oculocutaneous albinism II)
- Pepd (peptidase D)
- Sox10 (SRY (sex determining region Y)-box 10)
- Sox18 (SRY (sex determining region Y)-box 18)
- Tmem79 (transmembrane protein 79)
- Trp53 (transformation related protein 53)
